# GO0004497 monooxygenase activity

Organism: Mus musculus
Source: miEAA, miRWalk GO mature

microRNAs (18):
mmu-miR-362-5p, mmu-miR-301b-3p, mmu-miR-503-5p, mmu-miR-34b-5p, mmu-miR-223-3p, mmu-miR-758-3p, mmu-miR-425-5p, mmu-miR-149-5p, mmu-miR-26a-5p, mmu-miR-324-3p, mmu-miR-19b-3p, mmu-miR-15a-5p, mmu-miR-297a-5p, mmu-miR-181a-5p, mmu-miR-340-5p, mmu-miR-30e-5p, mmu-miR-7b-5p, mmu-miR-122-5p
